Organism: Homo sapiens
Source: Gene Ontology annotations
Aspect: biological process
Evidence codes: IDA direct assay

Genes annotated directly (1):
- ACAT1 (acetyl-CoA acetyltransferase 1): involved in, IDA PMID:17371050

GO term: propionyl-CoA biosynthetic process
The chemical reactions and pathways resulting in the formation of propionyl-CoA.
Identifier: GO:1902860
Synonyms: propionyl-CoA anabolism; propionyl-CoA biosynthesis; propionyl-CoA formation; propionyl-CoA synthesis
Parent terms: is a fatty-acyl-CoA biosynthetic process; is a propionyl-CoA metabolic process
